Organism: Mus musculus
Source: Mouse Genome Informatics, Mammalian Phenotype annotations of single-gene genotypes

Genes whose perturbation gives this phenotype (15):
- Bbs1 (Bardet-Biedl syndrome 1): Bbs1<tm1Vcs>/Bbs1<tm1Vcs> PMID:18032602
- Hsp90aa1 (heat shock protein 90, alpha (cytosolic), class A member 1): Hsp90aa1<Tg(Tyr)2396BOve>/Hsp90aa1<Tg(Tyr)2396BOve> PMID:31408169
- Prom1 (prominin 1): Prom1<tm1.1(DTA)Toko>/Prom1<tm1.1(DTA)Toko> PMID:25414197
- Rs1 (retinoschisis (X-linked, juvenile) 1 (human)): Rs1<em1Fegu>/Y PMID:29379415
- Nmnat1 (nicotinamide nucleotide adenylyltransferase 1): Nmnat1<imh>/Nmnat1<imh> PMID:27207593
- Clcn3 (chloride channel, voltage-sensitive 3): Clcn3<tm1Tjj>/Clcn3<tm1Tjj> PMID:11182090
- Bbs10 (Bardet-Biedl syndrome 10): Bbs10<tm1.2Vmar>/Bbs10<tm1.2Vmar> PMID:26273430
- Reep6 (receptor accessory protein 6): Reep6<em1Ruch>/Reep6<em1Ruch> PMID:27889058
- Cep290 (centrosomal protein 290): Cep290<rd16>/Cep290<rd16> PMID:21245082; Cep290<Gt(CC0582)Wtsi>/Cep290<Gt(CC0582)Wtsi> PMID:24946806
- Fscn2 (fascin actin-bundling protein 2): Fscn2<em1Fhan>/Fscn2<em1Fhan> PMID:30082328
- Nphp1 (nephronophthisis 1 (juvenile) homolog (human)): Nphp1<em1Lisu>/Nphp1<em1Lisu> PMID:34415307
- Cnga1 (cyclic nucleotide gated channel alpha 1): Cnga1<m1Mhda>/Cnga1<m1Mhda> PMID:36115851
- Bbs7 (Bardet-Biedl syndrome 7): Bbs7<tm1Vcs>/Bbs7<tm1Vcs> PMID:23572516
- Sdccag8 (serologically defined colon cancer antigen 8): Sdccag8<Gt(OST40418)Lex>/Sdccag8<Gt(OST40418)Lex> PMID:24722439
- Asic3 (acid-sensing ion channel 3): Asic3<tm1Pho>/Asic3<tm1Pho> PMID:19117938

Phenotype: photoreceptor inner segment degeneration
retrogressive pathologic change in the photoreceptor region which contains the machinery of the cell (mitochondria, golgi, endoplasmic reticulum, etc) and where opsin molecules are assembled and passed to be part of the outer segment region
Identifier: MP:0008580
Parent terms: is a abnormal photoreceptor inner segment morphology
